microRNA set: Fam43a
Species: Mus musculus
Database: miEAA, miRTarBase mature

microRNAs (2):
mmu-miR-9-5p, mmu-miR-30e-5p
